exonucleolytic nuclear-transcribed mRNA catabolic process involved in deadenylation-dependent decay (GO:0043928)
Caenorhabditis elegans, WormEnrichr library Coexpression Predicted GO Biological Process 2018

Set type: genes predicted for the term from their co-expression with genes already linked to it

Genes (51):
- apc-10 (Anaphase-promoting complex subunit 10)
- ari-1.4 (Ariadne domain-containing protein;RBR-type E3 ubiquitin transferase)
- C47E12.2 (ADP/ATP translocase)
- cas-2 (C-CAP/cofactor C-like domain-containing protein)
- ccnk-1 (Cyclin-like domain-containing protein)
- cdk-1 (Cyclin-dependent kinase 1)
- cdk-7 (Cyclin-dependent kinase 7)
- ctf-8 (Ctf8)
- dscc-1 (Sister chromatid cohesion protein DCC1)
- eri-1 (3'-5' exonuclease eri-1)
- F40F8.11 (NADAR domain-containing protein)
- F44B9.8 (putative replication factor C subunit 5)
- fsn-1 (F-box/SPRY domain-containing protein 1)
- gfl-1 (YEATS domain-containing protein)
- gna-2 (glucosamine-phosphate N-acetyltransferase)
- H35B03.2 (Ribonuclease P protein subunit p30)
- hop-1 (Presenilin hop-1)
- ify-1 (Securin-like protein)
- mdt-20 (Mediator of RNA polymerase II transcription subunit 20)
- mdt-8 (Mediator of RNA polymerase II transcription subunit 8)
- meg-2 (Protein meg-2)
- metl-1 (tRNA (guanine-N(7)-)-methyltransferase)
- mex-6 (Zinc finger protein mex-6)
- nasp-1 (Protein NASP homolog 1)
- nse-4 (Non-structural maintenance of chromosomes element 4)
- orc-5 (Origin recognition complex subunit 5 C-terminal domain-containing protein)
- pash-1 (DRBM domain-containing protein)
- pcn-1 (Proliferating cell nuclear antigen)
- pgs-1 (CDP-diacylglycerol--glycerol-3-phosphate 3-phosphatidyltransferase)
- plk-1 (Serine/threonine-protein kinase plk-1)
- pold-2 (putative DNA polymerase delta small subunit)
- pri-1 (DNA primase small subunit)
- prp-18 (Pre-mRNA-splicing factor 18)
- psf-1 (putative DNA replication complex GINS protein PSF1)
- rad-51 (DNA repair protein RAD51 homolog)
- rars-2 (putative arginine--tRNA ligase, mitochondrial)
- rnh-2 (Ribonuclease H2 subunit A)
- sds-22 (Protein phosphatase 1 regulatory subunit SDS22 homolog)
- shq-1 (Protein SHQ1 homolog)
- skpt-1 (F-box domain-containing protein)
- slx-1 (Structure-specific endonuclease subunit SLX1 homolog)
- ssup-72 (RNA polymerase II subunit A C-terminal domain phosphatase ssup-72)
- sun-1 (Sun domain-containing protein 1)
- sut-6 (FHA domain-containing protein)
- sws-1 (SWIM-type domain-containing protein)
- taf-11.3 (Transcription initiation factor TFIID subunit 11)
- tbg-1 (Tubulin gamma chain)
- tbp-1 (TATA-box-binding protein)
- tut-2 (Cytoplasmic tRNA 2-thiolation protein 2)
- usp-46 (Ubiquitin carboxyl-terminal hydrolase 46)
- zhp-3 (Zip homologous protein 3)
